Organism: Homo sapiens
Source: DisGeNET, all sources
Class: Neoplastic Process

Score 0.3 or more (8):
- EWSR1 (EWS RNA binding protein 1)
- HES1 (hes family bHLH transcription factor 1)
- NOTCH2 (notch receptor 2)
- PMS2 (PMS1 homolog 2, mismatch repair system component)
- PON1 (paraoxonase 1)
- PTCH1 (patched 1)
- SMO (smoothened, frizzled class receptor)
- HEY1 (hes related family bHLH transcription factor with YRPW motif 1)

Score 0.1 to 0.3 (2):
DICER1, KEAP1

Score below 0.1, mostly text-mined (3):
LIN28A, KMT2D, NES

Disease: Medulloepithelioma
UMLS: C0334596
